COMPARTMENTS Text-mining Protein Localization Evidence Scores
Organism: Homo sapiens
Source: Harmonizome
gene-cellular compartment co-occurrence scores from text-mining biomedical abstracts

SPATA18, TEKT4 (satellite fibril; An axoneme part that is found in the flagella of mammalian sperm and is located in the middle piece between the outer dense fibers (on the concave side of outer dense fibers as seen in cross-section). (Gene Ontology, GO_0071808))
RNGTT (mrna cap methyltransferase complex; A protein complex that consists of an RNA 5' triphosphatase and a guanyl transferase (Cet1p and Ceg1p in S. cerevisiae; Pct1 and Ceg1 in S. pombe) and is involved in mRNA capping. (Gene Ontology, GO_0031533))
PIP, TECRL, GYPC, DNAH8, HSPD1, CDKN2A (viral terminase complex; A complex of a large and small subunit which catalyze the packaging of DNA into viral heads. Note that not all viral terminases have this structure, some exist as single polypeptides. (Gene Ontology, GO_0043493))
SEPTIN7, SEPTIN5, CDC42 (septin filament array; Arrays of septin filaments, or bars, found in a series of filamentous structures. Such structures have been observed in the prospore membrane during spore formation in S. cerevisiae and in the chlamydospore membrane during chlamydospore formation in C. albicans. (Gene Ontology, GO_0032160))
MGAT4C, PYGB, PYGL, PYGM (starch utilization system complex; A bacterial cell envelope-associated multiprotein system, which binds and degrades starch. (Gene Ontology, GO_0044570))
CD151, RACK1 (alpha3-beta1 integrin-cd151 complex; A protein complex that consists of an alpha3-beta1 integrin complex bound to the tetraspanin CD151. (Gene Ontology, GO_0071058))
ETFDH, ACADS, FXN (electron transfer flavoprotein complex; A protein complex containing flavin adenine dinucleotide (FAD) and acyl-CoA dehydrogenase, which form a system that oxidizes an acyl-CoA molecule and reduces ubiquinone and other acceptors in the mitochondrial electron transport system. (Gene Ontology, GO_0045251))
MBTPS1 (udp-n-acetylglucosamine-lysosomal-enzyme n-acetylglucosaminephosphotransferase complex; A protein complex that possesses UDP-N-acetylglucosamine-lysosomal-enzyme N-acetylglucosaminephosphotransferase activity; the bovine complex contains disulfide-linked homodimers of 166- and 51-kDa subunits and two identical, noncovalently associated 56-kDa subunits. (Gene Ontology, GO_0070622))
PIH1D1, NOP58, RUVBL2, PHAX, NOP56, XPO1 (pre-snornp complex; A ribonucleoprotein complex that contains a precursor small nucleolar RNA (pre-snoRNA) and associated proteins, and forms during small nucleolar ribonucleoprotein complex (snoRNP) assembly. Pre-snoRNP complexes may contain proteins not found in the corresponding mature snoRNP complexes. (Gene Ontology, GO_0070761))
SECISBP2, NHP2, MGAM (box h/aca snornp complex; A box H/ACA RNP complex that is located in the nucleolus. (Gene Ontology, GO_0031429))
ITGA1, FBN1, FGF2 (collagen type xvi trimer; A collagen trimer containing alpha(XVI) chains; type XVI trimers can associate with microfibrils. (Gene Ontology, GO_0005597))
SERPINB3, HSPD1, ALPG, ALPL, ALPP, DNAH8 (ribulose bisphosphate carboxylase complex; A complex containing either both large and small subunits or just small subunits which carries out the activity of producing 3-phosphoglycerate from carbon dioxide and ribulose-1,5-bisphosphate. (Gene Ontology, GO_0048492))
BBS2, PLS1, GFER, TUBA1A (contractile vacuole pore; Stable structure that regulates the flow of liquid between the contractile vacuole and the surrounding medium. (Gene Ontology, GO_0031913))
FOS (nucleolus-associated heterochromatin; Dense particles of heterochromatin, consisting of a loosely twisted strand about 600 Angstrom thick, found associated with the nucleolus. (Gene Ontology, GO_0097424))
SEH1L, SEC13, CD7, HSPA4, CD38 (seh1-associated complex; A protein complex that associates dynamically with the vacuolar membrane, and is proposed to have a role in membrane-associated trafficking or regulatory processes. In S. cerevisiae the complex contains Seh1p, Sec13p, Npr2p, Npr3p, Iml1p, Mtc5p, Rtc1p, and Sea4p. (Gene Ontology, GO_0035859))
ABAT, TXLNG (4-aminobutyrate transaminase complex; A homodimeric protein complex that possesses 4-aminobutyrate transaminase activity. (Gene Ontology, GO_0032144))
SPTBN1, ANK2, ANK3, EPB41 (spectrin-associated cytoskeleton; The part of the cytoskeleton composed of spectrin, protein 4.1 and ankyrin. Spectrin-associated cytoskeleton is associated with the plasma membrane. (Gene Ontology, GO_0014731))
RRP36, UTP20, BMS1, PDCD11 (utp-c complex; A protein complex that forms a subcomplex of the 90S preribosome. In S. cerevisiae, it is composed of Rrp7p, Utp22p, Ckb1p, Cka1p, Ckb2p and Cka2p. (Gene Ontology, GO_0034456))
CALM3, CALM2, CALM1 (phosphorylase kinase complex; An enzyme complex that catalyzes the phosphorylation of phosphorylase b to form phosphorylase a. (Gene Ontology, GO_0005964))
PMPCB, IDE, MIPEP, LAP3 (mitochondrial processing peptidase complex; A protein complex that consists of a catalytic alpha subunit (alpha-MPP) and a regulatory beta subunit (beta-MPP), and catalyzes the release of N-terminal targeting peptides from precursor proteins imported into the mitochondrion. (Gene Ontology, GO_0017087))
KDELR1 (glucosidase ii complex; A heterodimeric complex that catalyzes the trimming of glucose residues from N-linked core glycans on newly synthesized glycoproteins. (Gene Ontology, GO_0017177))
CTSA (nematocyst; An organelle found in cnidoblast (nematoblast) cells. When matured, these stinging organelles store toxins and can deliver them when the cnidocil (a short extension of the cnidocyst) is stimulated by a prey or another stimulus. (Gene Ontology, GO_0042151))
ETFDH (mitochondrial electron transfer flavoprotein complex; A protein complex located in the mitochondrion. It contains flavin adenine dinucleotide (FAD) that, together with an acyl-CoA dehydrogenase, forms a system that oxidizes an acyl-CoA molecule and reduces ubiquinone and other acceptors in the mitochondrial electron transport system. (Gene Ontology, GO_0017133))
IGFALS, IGFBP3, IGF1, GHR, PTH (insulin-like growth factor ternary complex; A complex of three proteins, which in animals is approximately 150kDa and consists of the insulin-like growth factor (IGF), the insulin-like growth factor binding protein-3 (IGFBP-3), or -5 (IGFBP-5) and an acid-labile subunit (ALS). The complex plays a role in growth and development. (Gene Ontology, GO_0042567))
TSLIG2, TSLIG1, RTCB, TSLIG3B, RTRAF, DDX1 (trna-splicing ligase complex; A protein complex that catalyzes the ligation of cleaved pre-tRNAs by directly joining spliced tRNA halves to mature-sized tRNAs by incorporating the precursor-derived splice junction phosphate into the mature tRNA as a canonical 3',5'-phosphodiester. (Gene Ontology, GO_0072669))
SUN1 (centrosomal corona; An amorphous structure surrounding the core of the centrosome, from which microtubules are nucleated; contains gamma-tubulin. (Gene Ontology, GO_0031592))
MED23, NCOA6, FUS, PRKDC, ESR1 (arc complex; A ribonucleoprotein complex that contains members of the Argonaute family of proteins, additional protein subunits, and duplex siRNA; required for heterochromatin assembly and siRNA generation. Possibly involved in the conversion of ds siRNA to ss siRNA. (Gene Ontology, GO_0033167))
SLC27A5, MEOX2, UGP2, CRYGD, CA8, PLEK (cellulose synthase complex; A large, multimeric protein complex, organized in a rosette, which catalyzes the biosynthesis of cellulose for the plant cell wall. (Gene Ontology, GO_0010330))
VPS52 (ric1-rgp1 guanyl-nucleotide exchange factor complex; A protein complex that acts as a nucleotide exchange factor for the GTPase Ypt6p, and is required for fusion of endosome-derived vesicles with the Golgi. (Gene Ontology, GO_0034066))
JUP, PSEN1 (gamma-catenin-tcf7l2 complex; A protein complex that contains gamma-catenin and TCF7L2 (TCF4), binds to the TCF DNA motif within a promoter element, and is involved in the regulation of WNT target gene transcription. (Gene Ontology, GO_0071665))
